regulation of nucleus organization
Saccharomyces cerevisiae S288C, Gene Ontology annotations

Any process that modulates the frequency, rate or extent of nucleus organization.

Identifier: GO:1903353
Synonyms: regulation of nuclear organisation; regulation of nuclear organization
Parent terms: is a regulation of organelle organization
Regulates: regulates nucleus organization
Aspect: biological process
Evidence codes: IMP mutant phenotype

Genes annotated directly (1):
- CDC5 (polo kinase CDC5): involved in, IMP PMID:25454593
